Organism: Homo sapiens
Source: Comparative Toxicogenomics Database

Marker or mechanism genes (46):
- PDGFRB (platelet derived growth factor receptor beta): PMID 25938945
- MMP2 (matrix metallopeptidase 2): PMID 15545515, 21193197
- KL (klotho): PMID 17710231
- TIMP2 (TIMP metallopeptidase inhibitor 2): PMID 24142982
- GALNT3 (polypeptide N-acetylgalactosaminyltransferase 3): PMID 17710231
- FCGR1A (Fc gamma receptor Ia): PMID 21335463
- SPP1 (secreted phosphoprotein 1): PMID 21193197, 21335463
- NR1I2 (nuclear receptor subfamily 1 group I member 2): PMID 30963258
- PDGFB (platelet derived growth factor subunit B): PMID 25938945
- C6 (complement C6): PMID 21335463
- DMD (dystrophin): PMID 18340010
- MMP9 (matrix metallopeptidase 9): PMID 15545515, 21193197
- COL18A1 (collagen type XVIII alpha 1 chain): PMID 21335463
- CCL6: PMID 21335463
- IL1B (interleukin 1 beta): PMID 21335463
- LY86 (lymphocyte antigen 86): PMID 21335463
- NOTCH1 (notch receptor 1): PMID 22110751
- ITGB2 (integrin subunit beta 2): PMID 21335463
- BMP2 (bone morphogenetic protein 2): PMID 30963258, 31843813
- SNAI2 (snail family transcriptional repressor 2): PMID 29358327
- SPN (sialophorin): PMID 21335463
- PYCARD (PYD and CARD domain containing): PMID 21335463
- ITGB1 (integrin subunit beta 1): PMID 18340010
- CASP3 (caspase 3): PMID 21335463
- FGF23 (fibroblast growth factor 23): PMID 17710231
- SLC20A2 (solute carrier family 20 member 2): PMID 25938945
- XPR1 (xenotropic and polytropic retrovirus receptor 1): PMID 25938945
- TNF (tumor necrosis factor): PMID 30963258
- TGFB1 (transforming growth factor beta 1): PMID 24142982
- AHSG (alpha 2-HS glycoprotein): PMID 16177000
- TP53 (tumor protein p53): PMID 29358327
- JAK2 (Janus kinase 2): PMID 21335463
- TIMP1 (TIMP metallopeptidase inhibitor 1): PMID 21335463
- IL18 (interleukin 18): PMID 21335463
- RIPK3 (receptor interacting serine/threonine kinase 3): PMID 21335463
- PTPN6 (protein tyrosine phosphatase non-receptor type 6): PMID 21335463
- COL1A1 (collagen type I alpha 1 chain): PMID 21335463
- EPO (erythropoietin): PMID 12148126
- LCN2 (lipocalin 2): PMID 21335463
- CTC1 (CST telomere replication complex component 1): PMID 22267198
- POMC (proopiomelanocortin): PMID 6143199
- LSP1 (lymphocyte specific protein 1): PMID 21335463
- BGLAP (bone gamma-carboxyglutamate protein): PMID 21335463
- ALPL (alkaline phosphatase, biomineralization associated): PMID 21193197
- CCL2 (C-C motif chemokine ligand 2): PMID 21193197, 21335463
- SLC22A6 (solute carrier family 22 member 6): PMID 12803500

Disease: Calcinosis
Identifier: MESH:D002114
